microRNA set: regulation of bile acid metabolic process (GO:1904251)
Species: Mus musculus
Database: miEAA, GO Annotations indirect mature

microRNAs (6):
- mmu-miR-149-5p
- mmu-miR-1905
- mmu-miR-193b-3p
- mmu-miR-221-3p
- mmu-miR-222-3p
- mmu-miR-340-5p
